Organism: Rattus norvegicus
Source: Alliance of Genome Resources disease annotations
Evidence codes: IAGP association of genotype and phenotype; IDA direct assay; IEA electronic annotation; IEP expression pattern; IMP mutant phenotype

Associated genes (162):
- Abca1: marker, IEP PMID:19878707
- Abcb1a: marker, IEP PMID:17135344
- Abcb1b: implicated, IDA PMID:17135344
- Abcc2: implicated, IDA PMID:17135344
- Abcc3: marker, IEP PMID:17135344
- Abcg1: marker, IEP PMID:19878707
- Acat1: marker, IEP PMID:19878707
- Ace: implicated via orthology, IEA based on ACE (Hsa) | implicated, IMP PMID:14586729
- Adipoq: marker, IEP PMID:24028144
- Adipor1: marker, IEP PMID:24028144
- Adipor2: marker, IEP PMID:24028144
- Adrb2 (adrenoceptor beta 2): implicated via orthology, IEA based on ADRB2 (Hsa)
- Ager (advanced glycosylation end product-specific receptor): marker via orthology, IEA based on AGER (Hsa)
- Agtr2 (angiotensin II receptor, type 2): implicated via orthology, IEA based on AGTR2 (Hsa)
- Alb (albumin): marker via orthology, IEA based on ALB (Hsa)
- Apoa1: marker via orthology, IEA based on APOA1 (Hsa)
- Apoc2: marker via orthology, IEA based on APOC2 (Hsa)
- Apoc3: marker via orthology, IEA based on APOC3 (Hsa)
- Apoe (apolipoprotein E): marker via orthology, IEA based on APOE (Hsa)
- Arg2: marker, IEP PMID:16809898
- Bcl2: implicated, IDA PMID:20424483
- Bdkrb1: implicated via orthology, IEA based on BDKRB1 (Hsa)
- Becn1: marker, IEP PMID:24090408
- Bglap: marker, IEP PMID:17365904 | marker via orthology, IEA based on BGLAP (Hsa)
- Bnip3: marker, IEP PMID:24090408
- C6: implicated, IAGP PMID:11912252
- Casr: marker via orthology, IEA based on CASR (Hsa)
- Cat: marker, IEP PMID:20007347
- Ccl12: implicated via orthology, IEA based on CCL2 (Hsa)
- Ccl2: implicated, IDA PMID:18797164 | implicated via orthology, IEA based on CCL2 (Hsa) | marker, IEP PMID:12080327
- Ccl3 (C-C motif chemokine ligand 3): marker via orthology, IEA based on CCL3 (Hsa)
- Ccl5: marker, IEP PMID:19535570
- Ccr5 (C-C motif chemokine receptor 5): marker, IEP PMID:19535570
- Cd2ap: implicated via orthology, IEA based on Cd2ap (Mmu)
- Cd40: implicated via orthology, IEA based on CD40 (Hsa) | marker via orthology, IEA based on CD40 (Hsa)
- Cd40lg: marker via orthology, IEA based on CD40LG (Hsa)
- Cfb: marker via orthology, IEA based on CFB (Hsa)
- Chga: implicated via orthology, IEA based on CHGA (Hsa)
- Col1a1: marker via orthology, IEA based on COL1A1 (Hsa)
- Col3a1: implicated via orthology, IEA based on COL3A1 (Hsa)
- Col4a3: implicated via orthology, IEA based on COL4A3 (Hsa)
- Col4a4: implicated via orthology, IEA based on COL4A4 (Hsa)
- Cpt1a: marker, IEP PMID:19878707
- Crp: marker via orthology, IEA based on CRP (Hsa)
- Csf1: marker via orthology, IEA based on CSF1 (Hsa)
- Ctla4: implicated via orthology, IEA based on CTLA4 (Hsa)
- Cxcr1: marker via orthology, IEA based on CXCR1 (Hsa)
- Cxcr2: implicated via orthology, IEA based on CXCR2 (Hsa)
- Cyba (cytochrome b-245 alpha chain): marker, IEP PMID:19420110
- Cybb: marker, IEP PMID:15550752
- Cyp1a1: marker, IEP PMID:12039987 | implicated via orthology, IEA based on CYP1A1 (Hsa)
- Cyp2c11: marker, IEP PMID:11158222; IEP PMID:8531418
- Cyp2c12: implicated via orthology, IEA based on CYP2C8 (Hsa)
- Cyp2c13: implicated via orthology, IEA based on CYP2C8 (Hsa)
- Cyp2c6: implicated via orthology, IEA based on CYP2C8 (Hsa)
- Cyp2c66: implicated via orthology, IEA based on CYP2C8 (Hsa)
- Cyp2c7: implicated via orthology, IEA based on CYP2C8 (Hsa)
- Cyp2c79 (cytochrome P450, family 2, subfamily c, polypeptide 79): implicated via orthology, IEA based on CYP2C8 (Hsa)
- Cyp3a2: marker, IEP PMID:12039987
- Ddc: marker, IEP PMID:19167406
- Drd1: implicated, IDA PMID:18402547
- Drd2: implicated via orthology, IEA based on DRD2 (Hsa)
- Edn1: marker, IEP PMID:8441230
- Enpp1: implicated via orthology, IEA based on ENPP1 (Hsa)
- Epor: marker, IEP PMID:27468524
- F2: implicated, IDA PMID:22473220
- F5: implicated via orthology, IEA based on F5 (Hsa)
- Fabp1: marker, IEP PMID:19878707
- Fabp2: implicated via orthology, IEA based on FABP2 (Hsa)
- Fcgr2b: marker via orthology, IEA based on FCGR2B (Hsa)
- Fgb: implicated via orthology, IEA based on FGB (Hsa)
- Fn1: marker via orthology, IEA based on FN1 (Hsa)
- Gckr: implicated via orthology, IEA based on GCKR (Hsa)
- Ghrl: marker via orthology, IEA based on GHRL (Hsa)
- Glo1: implicated via orthology, IEA based on GLO1 (Hsa)
- Gsr (glutathione-disulfide reductase): marker via orthology, IEA based on GSR (Hsa)
- Gstm1: implicated via orthology, IEA based on GSTM1 (Hsa)
- Gstm2: implicated via orthology, IEA based on GSTM1 (Hsa)
- Gstt1: implicated via orthology, IEA based on GSTT1 (Hsa)
- Gtpbp4: implicated, IDA PMID:11316846
- Hamp: marker, IEP PMID:20631677 | marker via orthology, IEA based on HAMP (Hsa)
- Hmgcr: marker, IEP PMID:19878707 | implicated, IMP PMID:21119529
- Icam1 (intercellular adhesion molecule 1): marker, IEP PMID:20820841
- Il1a: implicated via orthology, IEA based on IL1A (Hsa)
- Il1b: implicated, IDA PMID:22031851 | implicated via orthology, IEA based on IL1B (Hsa) | marker, IEP PMID:20199183
- Il1rn: implicated via orthology, IEA based on IL1RN (Hsa)
- Il20: marker, IEP PMID:18639518 | marker via orthology, IEA based on IL20 (Hsa)
- Insig2: marker, IEP PMID:19878707
- Irs1: implicated, IDA PMID:22942179
- Itga8: implicated via orthology, IEA based on ITGA8 (Hsa)
- Itgb3: implicated via orthology, IEA based on ITGB3 (Hsa)
- Keap1: marker, IEP PMID:20007347
- Kl: marker via orthology, IEA based on KL (Hsa) | marker, IEP PMID:9731228
- Klk1: implicated via orthology, IEA based on KLK1 (Hsa)
- Klk1b3: implicated via orthology, IEA based on KLK1 (Hsa)
- Klk1c10: implicated via orthology, IEA based on KLK1 (Hsa)
- Klk1c12: implicated via orthology, IEA based on KLK1 (Hsa)
- Klk1c2: implicated via orthology, IEA based on KLK1 (Hsa)
- Klk1c3: implicated via orthology, IEA based on KLK1 (Hsa)
- Klk1c4: implicated via orthology, IEA based on KLK1 (Hsa)
- Klk1c6: implicated via orthology, IEA based on KLK1 (Hsa)
- Klk1c8: implicated via orthology, IEA based on KLK1 (Hsa)
- Klk1c9: implicated via orthology, IEA based on KLK1 (Hsa)
- Lcat: implicated, IDA PMID:15280162
- Lcn2: marker via orthology, IEA based on LCN2 (Hsa)
- Lep: marker via orthology, IEA based on LEP (Hsa)
- Lipc: implicated, IDA PMID:8636395
- Lpin1 (lipin 1): marker, IEP PMID:14718385
- Lpl: marker, IEP PMID:22009636
- Lrp2: marker, IEP PMID:15266031
- Mbl2: implicated via orthology, IEA based on MBL2 (Hsa)
- Mlxipl: marker, IEP PMID:19878707
- Mmp1: implicated via orthology, IEA based on MMP1 (Hsa)
- Mmp10: marker via orthology, IEA based on MMP10 (Hsa)
- Mmp1b: implicated via orthology, IEA based on MMP1 (Hsa)
- Mmp2: marker via orthology, IEA based on MMP2 (Hsa)
- Mmp3: implicated via orthology, IEA based on MMP3 (Hsa)
- Mpo: implicated via orthology, IEA based on MPO (Hsa)
- Msc: implicated via orthology, IEA based on MSC (Hsa)
- Mthfr: implicated via orthology, IEA based on MTHFR (Hsa)
- Mtor: implicated, IMP PMID:22427849
- Myh9: implicated via orthology, IEA based on MYH9 (Hsa)
- Nat2: marker, IEP PMID:20007296
- Ngf: implicated via orthology, IEA based on NGF (Hsa)
- Nos1: implicated, IDA PMID:23185775 | marker, IEP PMID:17200156
- Nos3: marker, IEP PMID:18089446 | implicated via orthology, IEA based on NOS3 (Hsa)
- Nphs1: marker, IEP PMID:19389856
- Nppb: marker via orthology, IEA based on NPPB (Hsa)
- Nppc: marker via orthology, IEA based on NPPC (Hsa)
- Nr3c1: marker, IEP PMID:18591458
- Olr1: marker, IEP PMID:12661921
- Pgf: marker, IEP PMID:16543713
- Pla2g7: marker via orthology, IEA based on PLA2G7 (Hsa)
- Plau: marker via orthology, IEA based on PLAU (Hsa) | marker, IEP PMID:15506291
- Plaur: marker via orthology, IEA based on PLAUR (Hsa)
- Postn: marker, IEP PMID:22167593
- Pparg: implicated via orthology, IEA based on PPARG (Hsa)
- Pth: marker, IEP PMID:23548814 | marker via orthology, IEA based on PTH (Hsa)
- Rela: marker, IEP PMID:18077597
- Retn: marker via orthology, IEA based on RETN (Hsa)
- Rnls: marker via orthology, IEA based on RNLS (Hsa)
- Scaf1: marker, IEP PMID:19878707
- Scap: marker, IEP PMID:19878707
- Scarb1: marker, IEP PMID:19878707
- Sell: implicated via orthology, IEA based on SELL (Hsa)
- Serpine1: implicated, IDA PMID:26903149
- Slc22a2: marker, IEP PMID:12110012; IEP PMID:23280877
- Slc34a1: marker, IEP PMID:15452708
- Slc9a5: implicated via orthology, IEA based on SLC9A5 (Hsa)
- Soat2: implicated, IDA PMID:12217884
- Srebf2 (sterol regulatory element binding transcription factor 2): marker, IEP PMID:16814791
- Tgfb1: marker, IEP PMID:10919844
- Thbd: marker via orthology, IEA based on THBD (Hsa)
- Tlr2: marker via orthology, IEA based on TLR2 (Hsa)
- Tlr4: marker via orthology, IEA based on TLR4 (Hsa)
- Tnf: marker via orthology, IEA based on TNF (Hsa)
- Tnfrsf11b: marker via orthology, IEA based on TNFRSF11B (Hsa)
- Tnfrsf1a: marker via orthology, IEA based on TNFRSF1A (Hsa)
- Tnfrsf1b: marker via orthology, IEA based on TNFRSF1B (Hsa)
- Ucp2: implicated via orthology, IEA based on UCP2 (Hsa)
- Vwf: implicated via orthology, IEA based on VWF (Hsa) | marker via orthology, IEA based on VWF (Hsa)
- Zmiz1: implicated via orthology, IEA based on ZMIZ1 (Hsa)

Further genes annotated to more specific terms (1):
Wt1

Disease: end stage renal disease
A chronic kidney disease is characterized by non-functioning kidneys, as the final stage in chronic kidney disease.
Identifier: DOID:783
Synonyms: chronic kidney failure; end stage kidney disease; end stage renal failure; ESRD; STAGE 5 CHRONIC KIDNEY DISEASE
Parent terms: is a chronic kidney disease
Child terms with annotated genes: Frasier syndrome (1)
